Disease: syphilis
Species: Homo sapiens
Database: Rat Genome Database disease ontology annotations
Description: A primary bacterial infectious disease that is a sexually transmitted systemic disease, has material basis in Treponema pallidum subsp pallidum, which is transmitted by sexual contact, transmitted by blood product transfusion, transmitted by congenital method from mother to fetus or transmitted by contact with infectious lesions. If left untreated, produces chancres, rashes, and systemic lesions in a clinical course with three stages continued over many years.
Identifier: DOID:4166
Synonyms: chancre; chancres; great pox; syphilitic chancre
Parent terms: is a primary bacterial infectious disease; is a Treponemal Infections; is a Bacterial Sexually Transmitted Diseases
Child terms with annotated genes: Neurosyphilis (3)
Evidence codes: IAGP association of genotype and phenotype; IEP expression pattern

Genes annotated directly (5):
- CCR5 (C-C motif chemokine receptor 5): IEP PMID:18008231
- FOXP3 (forkhead box P3): treatment, IEP PMID:27284313
- KIR3DS1 (killer cell immunoglobulin like receptor, three Ig domains and short cytoplasmic tail 1): susceptibility, IAGP PMID:22958291
- NEFL (neurofilament light chain): IEP PMID:32117023
- TREM2 (triggering receptor expressed on myeloid cells 2): IEP PMID:32117023

Further genes annotated to more specific terms (1):
CXCL8
